Organism: Homo sapiens
Source: Enrichr library Rummagene signatures
Set type: gene sets mined from supplementary tables of open-access papers
Resource: https://rummagene.com/

Labelled down (47):
- ABI3BP (ABI family member 3 binding protein)
- ALOX5AP (arachidonate 5-lipoxygenase activating protein)
- AMIGO3 (adhesion molecule with Ig like domain 3)
- ART4 (ADP-ribosyltransferase 4 (inactive) (Dombrock blood group))
- CALCA (calcitonin related polypeptide alpha)
- CARMIL2 (capping protein regulator and myosin 1 linker 2)
- CLCN1 (chloride voltage-gated channel 1)
- COLQ (collagen like tail subunit of asymmetric acetylcholinesterase)
- CRHR1 (corticotropin releasing hormone receptor 1)
- DNAI7 (dynein axonemal intermediate chain 7)
- ESR2 (estrogen receptor 2)
- EVA1A (eva-1 homolog A, regulator of programmed cell death)
- FAH (fumarylacetoacetate hydrolase)
- GALNT9 (polypeptide N-acetylgalactosaminyltransferase 9)
- GDF10 (growth differentiation factor 10)
- HOXD3 (homeobox D3)
- HPSE (heparanase)
- IL13RA2 (interleukin 13 receptor subunit alpha 2)
- KLHDC7A (kelch domain containing 7A)
- KLHL32 (kelch like family member 32)
- LAMA3 (laminin subunit alpha 3)
- LINC02210-CRHR1 (LINC02210-CRHR1 readthrough)
- MAMDC2 (MAM domain containing 2)
- MLC1 (modulator of VRAC current 1)
- MUC6 (mucin 6, oligomeric mucus/gel-forming (gene/pseudogene))
- MYO1H (myosin IH)
- NEB (nebulin)
- NEUROD1 (neuronal differentiation 1)
- NHLH1 (nescient helix-loop-helix 1)
- NOX3 (NADPH oxidase 3)
- ODF2L (outer dense fiber of sperm tails 2 like)
- PPP1R9A (protein phosphatase 1 regulatory subunit 9A)
- PTN (pleiotrophin)
- PTPRQ (protein tyrosine phosphatase receptor type Q)
- RFX4 (regulatory factor X4)
- SCUBE2 (signal peptide, CUB domain and EGF like domain containing 2)
- SEZ6L (seizure related 6 homolog like)
- SLC6A11 (solute carrier family 6 member 11)
- SSTR2 (somatostatin receptor 2)
- STMN2 (stathmin 2)
- SYBU (syntabulin)
- SYNDIG1L (synapse differentiation inducing 1 like)
- TAGLN3 (transgelin 3)
- TMEM132B (transmembrane protein 132B)
- TRPM6 (transient receptor potential cation channel subfamily M member 6)
- UGT8 (UDP glycosyltransferase 8)
- WNT7B (Wnt family member 7B)

Gene list: PMC5728719-elife-28415-fig2-data1.xlsx-13 Leader V 13 Trailer DE dn-Name
Study: PMC5728719
